GO term: metallocarboxypeptidase activity
Species: Caenorhabditis elegans
Database: Gene Ontology annotations
Description: Catalysis of the hydrolysis of a single C-terminal amino acid residue from a polypeptide chain by a mechanism in which water acts as a nucleophile, one or two metal ions hold the water molecule in place, and charged amino acid side chains are ligands for the metal ions.
Identifier: GO:0004181
Parent terms: is a carboxypeptidase activity; is a metalloexopeptidase activity
Aspect: molecular function
Evidence codes: IBA biological aspect of ancestor; IDA direct assay; IEA electronic annotation; ISS sequence or structural similarity; NAS non-traceable author statement; TAS traceable author statement

Genes annotated directly (3):
- ccpp-6 (Cytosolic carboxypeptidase 6): enables, IDA PMID:17244817; TAS PMID:17244817; IEA; IBA
- egl-21 (Carboxypeptidase E): enables, NAS PMID:12657671; NAS PMID:17564681; IEA; IBA
- gcp-2.1 (Glutamate carboxypeptidase 2 homolog): enables, IEA; ISS

Genes annotated directly: enables, IEA; IBA (12):
- ccpp-1 (Cytosolic carboxypeptidase 1)
- cpd-1 (Peptidase M14 domain-containing protein)
- cpd-2 (Peptidase M14 domain-containing protein)
- F02D8.4 (Peptidase M14 domain-containing protein)
- suro-1 (Putative carboxypeptidase suro-1)
- T06A4.1 (Peptidase M14 domain-containing protein;Zinc carboxypeptidase A 1)
- T06A4.3 (Peptidase M14 domain-containing protein;ShKT domain-containing protein)
- W01A8.6 (Peptidase M14 domain-containing protein)
- Y18H1A.9 (Zinc carboxypeptidase A 1)
- Y47G6A.19 (Zinc carboxypeptidase A 1)
- Y59C2A.1 (Peptidase M14 domain-containing protein)
- ZC434.9 (ShKT domain-containing protein)
